Organism: Gallus gallus
Source: miEAA, miRBase Seed family mature

microRNAs (1):
- gga-miR-6550-3p

microRNA set: CUCCACC
